# ZNF445 (zinc finger protein 445)

Organism: Homo sapiens
Source: ChEA3 tissue library, cervix
Content: genes co-expressed with the factor in samples of this tissue

Co-expressed genes (300):
CYB5R5, CLN5, WASH5P, TIGD1, APOL4, EFHC1, AKR1B15, B4GALNT2, UNC80, ERVW-1, INTU, CFAP69, PHYKPL, MTRFR, ERVFRD-1, ZNF7, ZNF814, AACS, MAP3K12, FAM228B, ZC3H11D, VPS53, ZNF37BP, NOPCHAP1, PPARGC1B,
SCUBE3, HEMK1, FGF13, STK33, RPAP2, FARP1, GADL1, ZNF431, ZNF791, NUTM2G, C2CD3, LTO1, SFXN2, CCDC122, DCAF13P2, SLC27A1, METTL22, TRAPPC3L, NRDE2, COG8, SPRYD4, RP11-124L9.2, ACOT11, ZNF562, HIF1AN,
SORBS2, PSMG4, POLR2J3, ZNF471, RBM28, NFX1, CEP68, LRRC37A2, ZNF544, PDE10A, SLC16A4, CCDC169, TMEM182, ABI2, ARL17A, KSR1, MEGF11, SZT2, MAPKAPK5, DRC2, KANSL1, AGO3, SMAD2, PCSK7, SLC22A5,
SMYD4, MDM4, RP11-823P9.3, C12orf76, ZNF415P1, STAG3L3, MRNIP, ENOSF1, ASH1L, FAM241A, CFLAR, RP11-11M20.2, CSPG4P12, OPHN1, ATP10B, IRGQ, SCAI, ZNF780A, SARM1, TANC2, OGG1, CCDC144BP, AVL9, FRK, SPDYE16,
WTIP, TUBG1P, SLC22A23, VPS13B, INPP5B, DDHD1, SLC35E3, MIPOL1, ANGPTL7, RP11-646I6.3, PCDHA4, NXNL2, TOGARAM2, SHC4, MED17, KIAA1328, STAG3L2, RP11-532F6.2, RP11-162A12.3, THADA, SLFNL1, EPPIN, BLOC1S6, ADAM32, PFN1P2,
TMC2, TMEM192, ARID2, SULT1B1, ORC4, POLR2J2, NUDT13, ALG11, TUBB4BP2, MTO1, HMGB1P23, TSEN2, ZNF557, NCBP3, ECHDC2, RP11-483M24.2, NR2C2, ZSCAN30, RTL10, GSTZ1, TYRO3P, KLRD1, PEX26, MAB21L3, MTCYBP3,
ACSF3, RP11-1H8.4, AL023806.1, NSD1, POM121L14P, FAM186B, KPNA5, RP11-619A10.1, ACSM2A, RABL2A, TECRL, TTF2, BORCS8, CEP43, S100PBP, PSMD10P1, RP11-395P16.1, KCNC4, SALL4, ZNF774, TBC1D8B, TMEM45A, SLC6A20, AC024560.3, AC073333.1,
MYLK3, HNRNPMP1, RPL7L1P3, ITM2BP1, RAD51D, ZNF621, RP11-453N18.1, SRGAP1, KLC1, INO80C, SFT2D2, ARHGAP11B, ZNF587B, ZNF655, POTEC, YAF2, XRRA1, EFCAB3, RP11-17E4.1, TEX9, FNTA, TTC34, LRIG2, SRD5A1, TMEM44,
MMS22L, KRT18P62, RP11-484L7.2, REV3L, FAM227A, ATXN3, TOP3A, CCDC144A, AMT, AP000347.2, CCT6A3P, RANBP17, SIK2, SLC25A16, ZNF714, VPS26BP1, RP5-1041C10.3, CTD-2353N24.1, ZNF224, WHAMMP3, VPS13D, C22orf39, RBM15, MSH5, CAPS2,
TPST2P1, FBXL20, RMND5B, RP11-603J24.7, LDHAL6CP, PCF11, URB1, CTD-2311M21.2, ADAMTSL3, DELEC1, TCTN1, POLR1A, DDX18P1, RGPD8, CLASP2, ZNF619, MYO19, DIDO1, HECTD4, ARPIN, TRNT1, STAG3L5P, RP11-829H16.5, AL136097.1, ATG16L2,
ORC6, CHP2, ASTN2, ACACB, ZNF789, RP11-106D4.3, SECISBP2, NRIP2, ZYG11A, LA16C-431H6.6, EXOG, RP11-124L9.1, RP11-180P8.5, FTH1P24, AL354822.1, UBE2V2P4, FBXO15, SPTLC3, PEAK1, RNF213, RP11-203I2.2, GK5, APOBEC2, RP11-627K11.3, RP5-966M1.4,
COA1, ALMS1, COL27A1, OTULIN, CEP295NL, UBR4, SRGAP2, RPAIN, RGPD5, PHC3, CCDC57, CARS1, NBPF19, HSPA8P3, KCNB1, KIR3DX1, CTC-463N11.1, SLC60A2, RP11-562A8.1, SCLY, RRP8, CYB5R4, SHPRH, ZZEF1, TSPAN31
